Disease: esophageal cancer
Species: Caenorhabditis elegans
Database: Alliance of Genome Resources disease annotations
Description: A gastrointestinal system cancer that is located in the esophagus.
Identifier: DOID:5041
Synonyms: esophagus cancer; malignant tumor of esophagus
Parent terms: is a gastrointestinal system cancer; is a Esophageal Neoplasms
Child terms with annotated genes: palmoplantar keratoderma-esophageal carcinoma syndrome (2); esophageal carcinoma (153)
Evidence codes: IEA electronic annotation

Associated genes (15):
- gpx-3 (Glutathione peroxidase 3): implicated via orthology, IEA based on GPX3 (Hsa)
- T23G5.2 (CRAL-TRIO domain-containing protein T23G5.2): implicated via orthology, IEA based on SEC14 (Sce)
- gpx-4 (Glutathione peroxidase): implicated via orthology, IEA based on GPX3 (Hsa)
- mdl-1 (Mad-like protein 1): implicated via orthology, IEA based on Mxi1 (Rno)
- F35B3.7 (Leucine-rich repeat-containing protein): implicated via orthology, IEA based on LZTS1 (Hsa)
- cyp-44A1 (putative cytochrome P450 CYP44): marker via orthology, IEA based on CYP24A1 (Hsa)
- cgr-1 (CRAL-TRIO domain-containing protein): implicated via orthology, IEA based on SEC14 (Sce)
- let-756 (Protein let-756): marker via orthology, IEA based on FGF2 (Hsa)
- gpx-5 (Glutathione peroxidase): implicated via orthology, IEA based on GPX3 (Hsa)
- daf-18 (Phosphatidylinositol 3,4,5-trisphosphate 3-phosphatase and dual-specificity protein phosphatase daf-18): implicated via orthology, IEA based on PTEN (Hsa)
- akt-1 (Serine/threonine-protein kinase akt-1): marker via orthology, IEA based on AKT1 (Hsa)
- akt-2 (Serine/threonine-protein kinase akt-2): marker via orthology, IEA based on AKT1 (Hsa)
- age-1 (Phosphatidylinositol 3-kinase age-1): marker via orthology, IEA based on PIK3CA (Hsa)
- gst-23 (Glutathione S-transferase): implicated via orthology, IEA based on GSTM1 (Hsa)
- gst-10 (Glutathione S-transferase P 10;glutathione transferase): implicated via orthology, IEA based on GSTM1 (Hsa)

Further genes annotated to more specific terms (146):
aat-1 aat-2 aat-3 abl-1 acr-10 acr-11 acr-14 acr-15 acr-16 acr-19 acr-25 acr-3 acr-7 acr-8 acr-9 agt-1 atm-1 bec-1 brc-1 C18H7.4 C25A8.5 C35E7.10 C53B4.3 C55C3.4 cah-5
cdc-5L cdh-4 cec-1 ced-3 ced-9 ceh-2 ceh-20 ceh-40 ceh-60 cpr-1 cpr-2 cpr-3 cpr-4 cpr-5 cpr-6 cpr-8 cpr-9 crt-1 csp-3 cyp-29A4 daf-12 daf-4 dbl-1 DC2.5 dhs-7
dhs-8 din-1 dpf-1 dpf-2 E04F6.15 eat-2 efn-2 efn-3 efn-4 egl-15 ercc-1 exc-14 F23C8.7 F32A5.8 F32H5.1 F56A4.3 F56A4.4 F57B9.8 F59A3.8 fkh-7 frk-1 frm-1 fubl-1 fubl-2 fubl-3
fubl-4 gap-2 glt-4 gst-1 gst-25 gst-41 haf-7 haf-8 idh-2 ifd-2 jmjd-2 jmjd-3.2 jun-1 K03B8.6 K10H10.6 kin-14 kin-24 kin-26 kin-5 let-23 let-526 M176.9 mes-2 mlh-1 msh-2
nhr-48 odc-1 pbs-1 pcaf-1 pha-4 ptc-1 ptc-3 R05H5.4 rbr-2 rict-1 rnt-1 rom-3 rom-4 set-11 set-16 set-28 set-9 sod-2 sod-3 spe-54 ssu-1 sta-1 T06C10.3 T13H5.8 T21G5.1
T25B9.4 tcab-1 trt-1 unc-38 unc-40 unc-63 utx-1 vab-1 vab-2 ver-1 ver-3 ver-4 W07B8.4 xpo-1 Y116A8C.24 Y43C5B.2 Y45G12C.3 ZC581.7 ZK622.1 zmp-5 zmp-6
